Gene list: PDGF pathway
Species: Homo sapiens
Database: Harmonizome dataset WikiPathways Pathways 2024
Link: https://www.wikipathways.org/pathways/WP2526.html
Set type: pathway
Association: protein-pathway associations from curated pathways
Measurement: association by literature curation

Genes (40):
ARFIP2, CDC42, CHUK, ELK1, FOS, GRB2, HRAS, JAK1, JUN, MAP2K1, MAP2K4, MAP3K1, MAPK1, MAPK3, MAPK8, MT-CO2, NFKB1, NFKBIA, PAK1, PDGFA, PDGFB, PDGFRB, PIK3R1, PLA2G4A, PLCG1,
PTPN11, RAC1, RAF1, RASA1, RHOA, SHC1, SOS1, SRC, SRF, STAT1, STAT3, TIAM1, VAV1, VAV2, WASL
